Organism: Homo sapiens
Source: Enrichr library Virus-Host PPI P-HIPSTer 2020
Set type: human proteins that interact, or are predicted to interact, with a virus or viral protein
Resource: http://phipster.org/

Genes (95):
HSP90AA1, RAD23B, PAICS, CD7, FN1, APP, SFN, TERF2, JAM3, HSPA8, HAPLN2, YWHAZ, VCP, VSTM2B, BIRC2, WFIKKN2, SPINT2, SIRPB2, SIRPA, PSME2, PRKAA1, SRC, SPTAN1, IGSF3, YWHAE,
EPPIN, WFIKKN1, WFDC8, CD8B, CD4, COQ7, YWHAQ, NPM1, CD244, H3-3A, PTPRD, TP53, CUL1, ESR1, CALM1, SUMO2, GRB2, UBD, PHKG2, SPINT1, ARRB2, PIN1, SMAD3, IGSF6, YWHAB,
CD79A, PILRB, VCAM1, SPINT3, AMBP, ATM, BRCA1, IGSF9, COL7A1, GPA33, ITGA4, VPREB3, STAT1, CDK2, THY1, CTNNB1, HSP90AB1, COL6A3, MPZL3, TRGV3, COL28A1, PAPLN, APLP2, HSPA5, XIAP,
EP300, VHL, ELAVL1, SIRPB1, TFPI2, SPINT4, CD101, UBC, BAG3, EGFR, YWHAG, CD8A, CUL3, TFPI, SQSTM1, CSNK2A1, CTLA4, IGSF8, YWHAH, TK1

Gene list: Ntaya virus full_polyprotein 1..3427
